# TOPORS (TOP1 binding arginine/serine rich protein, E3 ubiquitin ligase)

Organism: Homo sapiens
Source: ChEA3 tissue library, muscle
Content: genes co-expressed with the factor in samples of this tissue

Co-expressed genes (300):
PRPF40A, ETAA1, TBK1, CSNK1G3, SHOC2, POLR1F, ZNF184, ZBTB41, SMARCAD1, CFAP97, PAFAH1B2, XRN2, ZNF112, ZUP1, STAM2, DYNC2H1, SLC39A9, DNAJC3, GTF2H1, TMTC3, KIAA1586, AQR, TAF2, ASCC3, NBN,
ZNF654, LIN7C, RO60, VMA21, MIS18BP1, VPS4B, ARFIP1, ZZZ3, LCA5, ATP11B, SRBD1, PIBF1, ACAP2, TGS1, ZMYM1, RARS1, RLIM, GDI2, CEP162, SPART, DNAJB14, CEP120, SOCS4, NUDCD1, TPR,
AP1AR, ROCK1, POT1, ATL3, BCLAF1, BBS7, RP11-717K11.2, KLHL11, PDZD8, AL109923.1, ARID4B, ZFR, BBS10, BTBD10, SAR1A, THOC2, EXOC1, UFM1, TENT4B, MSANTD4, TMOD3, AHR, EIF2S1, PDS5A, ARL13B,
TMCO1, SNX6, SACM1L, SBNO1, WASHC4, RNGTT, MTDH, UBA6, SNX14, RBM27, WAPL, BBX, DCAF17, PSD3, PPIL4, RAB22A, MOB1A, CEP295, ODR4, NOC3L, ANKRD13C, FIP1L1, RBM45, TASOR, CMTR2,
SMU1, ABI1, TAF1B, HIF1A, TBL1XR1, SMC6, ZBTB24, ARHGAP18, GOLGB1, SLC30A6, BCAT1, CEP290, ZNF845, GOPC, ZNF699, ZBTB1, RBBP9, RP11-432B6.3, UTP25, DCAF13, ASB7, WDFY1, NUP54, WDR36, RECQL,
BROX, PDCL, PUM3, APPBP2, SKIC3, FAM111A, STX6, OSBPL8, COG3, CCNT1, ADAM10, ZMPSTE24, GTF2B, TARS1, SLC71A1, PHF14, RAB8B, EDEM3, ATP6V1A, ZSCAN12, PALB2, TIMM10B, NECAP1, CYP51A1, MANEA,
RPE, DHX29, SRPK2, NECTIN3, PIGK, ACSL3, TMX3, ATF6, BLZF1, MIER1, SLC30A7, ATF2, SOAT1, AHI1, CEP170, ZNF35, HPS5, CDC40, ZNF28, PWWP2A, DIS3, PDCD10, DNAJC13, LDAH, SCFD1,
CWC22, TWF1, TMEM184C, SNAPC1, BRCA2, SLC39A6, RNF6, FBXO33, ZNF155, TMED2, PDGFC, GPATCH2, ARFGAP3, PTAR1, TRUB1, BAG5, ANKRD49, RP11-598P20.3, CLTC, WRN, PIP4K2A, SRP54, RAP1GDS1, ZDHHC20, UHMK1,
SMARCA5, ZNF260, DTD2, C1GALT1C1, GTF2A1, SHLD2, ATR, EVI5, SP3, RASSF8, RP11-745A24.1, IFT74, COQ10B, ZNF281, PPP4R2, TNPO1, CD2AP, TMX1, ARB2A, RAD18, MAN1A2, TVP23B, VPS41, PHACTR2, PIK3C2A,
TUT7, BNIP2, FUBP1, TCP11L1, KIF20B, CPSF3, GPATCH11, R3HCC1L, ZNF451, ZNF613, UGCG, GOLM2, PMS1, NIFK, SS18, ACSL4, REEP3, AP3B1, WDR48, ZNF484, ERCC6L2, BLID, BZW1P2, BBS12, EVI2A,
ITCH, SDAD1, SMAD5, PPWD1, ACTR3, KATNAL1, KIF2A, RP11-463D19.2, SET, RBBP8, RPL35P6, LEMD3, GCC2, POC5, UTP23, ZNF221, PANK2, BAZ1A, ADAMTS6, LRRC58, RIMOC1, LRRCC1, DIMT1, ARPC5, ABCE1,
DDX50, RPS6KC1, EIF5A2, VEPH1, HNRNPF, RP11-737O24.3, ZNF148, PRKAA1, LEO1, BAG4, DYRK3, TMEM41B, SSR3, RP2, ATP11C, IQGAP1, RBM7, FNDC3B, FAF2, TMED7, ZNF625, DHX15, TRIT1, MAK16, ARL6
